EN1 (engrailed homeobox 1)
Homo sapiens, ChIP-Atlas target genes

Method: ChIP-seq peaks within 1 kb of the transcription start site, averaged over public experiments; at most 1,000 genes are listed

Genes ranked by mean peak score (1000):
MTRNR2L2, MTRNR2L8, ZNF281, MTRFR, CCDC59, STARD4, BMF, RGPD2, RGPD1, E2F4, EIF2B5, NT5C2, PXMP2, POLE, SIX2, BCAS2, PPP3CB, PFDN4, CFAP69, SMARCD3, SLC39A6, MAP1S, CELF3, DMXL2, USP17L5,
USP17L30, USP17L29, USP17L28, USP17L27, USP17L26, USP17L25, USP17L24, KRTAP3-1, ZNF749, CIITA, ING1, SRI, TMEM63C, HSPB1, THAP1, CS, RNF121, LOC100133315, DNAJC22, BBS9, ATOSA, LOC100289561, PPIL1, PSMD8, UBE2I,
MDC1, PNN, VPS33B, ZFAND6, TSKU, PSMD6, FZD1, TLE3, TIGD5, EEF1D, EIF3D, KIFBP, MXD4, SNX15, MRPL28, JMJD1C, PIAS3, CHRNA9, ITPK1, JARID2, CWC25, TRIQK, TXNRD1, PDXK, TNRC18,
NRL, DCLRE1B, DCAF11, AP4B1, MARCHF10, SBNO1, TUT1, PREX1, WASHC3, TUBD1, RPS6KB1, CSDE1, TTC6, FOXA1, TTLL6, RCOR1, HEXIM2, ATP5F1B, FREM2, VEPH1, TACO1, ALKBH5, SPTSSB, MLEC, ANP32E,
SMUG1, SLC26A7, RGS9, RELA, KRT80, DNMBP, KDM8, FAM227B, DTWD1, KRT4, RPL17-C18orf32, RPL17, OGFOD2, TCHHL1, ARID3A, CREBRF, RIC8B, GADD45A, FBXL18, STAT2, PDCL, FNIP2, TRIAP1, RRAS, COX16,
YOD1, PFKFB2, GTF2H4, DUSP6, SMARCD2, GBA1, BRD3, RBBP8NL, LSMEM1, EEF1A1, CAPS2, SHB, VWA5A, PAXBP1, KDM5C, C15orf61, ALG10, TMEM126A, APPBP2, GPRC5A, STX19, CCT8, MGP, SNX16, TBC1D10B,
MYL11, POLR2J3, BATF, CCDC106, SND1, ARNT, MYT1, IL20, FEZF1, PIK3CD, WWP1, HIPK1, MTMR4, PRR13, SLC4A7, P2RX6, DEXI, CBFA2T2, AP3S1, ADCY6, SULT6B1, CEBPZOS, BCAS3, MRPS23, ZMYND8,
TMPRSS3, KAT6B, STAT1, PRKCH, B4GALT5, VPS45, SIPA1L1, CGGBP1, C3orf38, RPS14, BCAR3, ADGRF4, ZFP62, PEX3, HIP1R, ADAT2, KIAA1217, TRIM38, RNASEL, PIAS4, ARHGAP10, MGAT5, ZNF12, KLRC3, SEL1L,
ZNF385B, PREPL, KANSL3, CAMKMT, MDM2, MAP3K3, CLGN, ALG10B, PAPLN, MORC4, BRIP1, AP3B1, LRRC31, SLC33A1, CHCHD5, ZFP1, CLEC7A, TMED7-TICAM2, TMED7, SACK1A, PUS7L, IRAK4, SSTR5, TM4SF4, HABP2,
RHBDD3, IMMP2L, EWSR1, APH1A, DLX5, CORO2A, WDR74, USP32, OSBPL8, METTL3, ZNF565, ZNF146, SMG8, NSUN6, ARL5B, AMN1, TEX14, SYBU, STX16, RAD51C, MAP9, MAPRE2, ATG14, OSR2, CAMLG,
TMPRSS13, NFKBIA, FGFRL1, RBSN, TDRKH, DIAPH1, CEP63, ANAPC13, TRIM24, LAPTM4A, HDAC4, PPIL3, NIF3L1, MIGA2, RLIG1, DNAH6, LDHA, PARD6B, PCGF1, TUT7, IGFL4, UGT2B15, KLRC2, NME1-NME2, NME1,
LAPTM4B, JTB, BCAS1, UPF1, AGR2, PUSL1, KBTBD2, GOLGB1, FANCM, ACAP3, U2SURP, RIOX2, SYT1, IRX2, IRX2-DT, WDR75, TBX2, PRRT1B, ADPGK, NOTCH2NLB, ZNF609, NADK, AEN, SOS2, POLG,
SLC7A11, TRIM37, PPP6R1, ZNG1E, SLC7A8, AKAP1, XDH, OGT, NAP1L1, GPHRA, CCNT1, TBL1X, RRP15, SLC71A3P, LSM5, PSMC1, PNRC2, GEMIN2, UBE2D3, MAGOHB, ACP3, SUPT7L, SLC4A1AP, PPM1D, RIOX1,
CADPS, BLNK, ABHD4, NR1H3, FEM1B, ACP2, HEATR6, ARHGAP26, DRAP1, ZNG1B, C11orf68, FNBP4, DPAGT1, CNOT11, VAV3, SS18L1, PSMA7, DDX46, HAPSTR1, C10orf143, BTRC, ABTB3, AP3S2, SPRED2, HK1,
ARHGAP18, TMEM9, NOTCH2, BAX, PPIP5K2, GLRX5, GIN1, DNPEP, SAPCD2, SPDEF, OSGIN2, NCOA3, HOXA5, PGR, NRAS, GANAB, FRMPD2, RNF43, GSTP1, GABPB1, ARID2, AKAP9, ABCG1, CCDC174, SYNGR2,
SNAP25, SFXN5, USP42, RBM14-RBM4, RBM14, PALB2, DCTN5, STAT3, PRKAB2, CHD1L, MGST1, DARS2, CENPL, TMEM44, MICU2, TUFM, TMPRSS4, SH2B1, CATSPER3, WWOX, TPRA1, DAAM1, CEP15, TTC39C, PDZK1,
SF3B4, MRPS14, SAXO2, NOTCH2NLC, GRB14, EFL1, C1QTNF6, ZWILCH, RPL4, POLR3B, MRPS18C, IVNS1ABP, HELQ, EFR3A, RNF34, CDK5RAP2, NIPSNAP1, ADARB1, TRIB1, SLC25A44, ZFHX3, VWA2, TNPO1, TEPSIN, RMDN1,
NDUFAF8, ATAD2B, SPRING1, RNFT2, PLEC, MCTS1, BZW1, RGS22, FAM234A, CEP97, TRMT61B, GAGE2C, GAGE2B, GAGE2A, ZER1, PHB2, ANAPC15, DENND4A, HACD2, FAM117B, TFF1, SLC45A4, RPL27, TOMM40L, AGA,
KPNA6, XPOT, SLC25A21, MRPL3, NOC4L, HES1, EXPH5, DDX51, SLX4IP, PHLDA3, XKR9, LACTB2, FBXO27, DSTYK, NFAM1, GLO1, C1orf116, AP4E1, WDHD1, SOCS4, GPR39, ERP27, NOTCH2NLA, TLE4, SIKE1,
NWD1, NFIB, DENR, ZNF225, RBM25, POLR1B, OTUB1, LSG1, DPY19L4, SGPP1, SETD7, SETD1B, NUMA1, LRTOMT, H4C15, H4C14, FRA10AC1, EDC3, BLOC1S5, YJU2, GATAD2B, CALM2, ZNF335, CUL2, UNC13B,
TPM2, RBM8A, TMT1A, TOP3B, PLD6, RPS24, HRH1, ASPH, ZNF493, SIRT4, MAF, ZNG1C, SPATC1L, RTN4IP1, QRSL1, DRG2, SEC22B, RPS19, ZFP36L1, CAMTA2, NFATC4, YWHAZ, IPO4, CITED2, PAFAH2,
MBNL1, TFAP2C, SLC25A24, LSM14A, EEIG2, SPATA2, NUP58, MYCBP, YAE1, LIMCH1, KRTAP5-10, GTF2H3, EXD2, EIF2B1, DEPTOR, RNASEH1, GOSR2, UTP3, B4GALT7, ADNP, ENSA, COMMD4, CDK19, CD109, CFAP418,
AMD1, YPEL2, PSMB5, METTL1, MDM4, EEF1AKMT3, CEP120, SGK3, PPP6R3, GRAMD2B, BCL6, RBBP5, DPF3, TSEN54, TM9SF4, SP1, RALGAPB, PAPOLA, LGALS8, CASKIN2, BANP, ACTB, RFX7, RTTN, RILPL1,
RASEF, MTIF2, HYCC1, CLCC1, ST18, RTRAF, JRK, HELB, SSBP2, POLR1H, ACVR1, TMEM126B, STON1, RAD54B, FSBP, DLG2, CDKN1A, USP8, TSFM, SF3B6, SCNM1, LYSMD1, FAM228B, BTG1, TRIP4,
SPRY1, SOX4, SERP1, RPS27L, PSMB4, ESR2, EIF2A, CGRRF1, ZNF217, UBA52, PCF11, NTNG1, NDUFAF5, NDUFA5, MSL2, ESF1, CKMT1B, CHMP4B, YPEL5, UTP23, OARD1, NFYA, GOLGA8B, FLOT1, USP30,
SEMA5B, OGDHL, VMP1, PTRH2, PPP1R15B, KLRC4-KLRK1, KLRC4, SUPT16H, PCYOX1L, IFNAR1, CORO2B, CLPB, SLC30A10, PSMA1, PLEKHM3, LNX1, EHMT2, C2, RNF13, LRRC37A3, INO80C, ZNF112, UBA1, HAT1, ELF3,
CUEDC2, TTC21B, ARAP2, PABPN1, NMRAL1, HMOX2, EIF3F, CIAO2A, ASNS, ACOT2, VNN3P, SULF2, PRG4, EIF2D, DAD1, CREBL2, UBL7, SNX17, PSMF1, PCDH15, PAAF1, ILF2, EIF2B4, DHRS4L1, ZNF687,
MRPL1, KLHL20, PPP1R3D, NXT2, FAM217B, EXOSC2, DNAJC1, ZNF791, ZNF490, VPS29, SCGB1D2, RPL22L1, RAD9B, QTRT2, NEO1, METTL9, KRR1, GTF2H2C, GTF2H2, GOLGA7B, CSNK1G1, CDK5RAP1, CCDC191, AMBRA1, ZSCAN32,
ZNF174, ZC3HC1, USE1, TUBA1B, SNRPB2, SKA2, RNFT1, PRR11, PRPF18, PHLDA1, NOXA1, CALM1, ZCCHC8, NUF2, NDUFS3, KBTBD4, HSPA9, FOCAD, FAM161A, ZNG1F, VSX1, NPIPB11, NBEAL1, ANK1, TCFL5,
SMDT1, PIGBOS1, PIGB, MRPL19, FBXO46, ZNF227, TATDN1, RUVBL1, PRKAG2, NDUFB9, VIPAS39, RPL38, RPL22, POM121, MMP1, DMAP1, DCTN1, BNIP1, AHSA1, ZNG1A, ATAD2, INSL4, DEGS1, CCDC175, ATP13A4,
SULT2B1, CP, TRPM4, TMPRSS11F, TMEM208, SPATA13, NBN, MTFP1, MMS22L, MIDEAS, FBXL9P, IQCK, PRRC2B, MKRN2, E2F6, DHX16, BBC3, ZNF263, UBAP1, TBC1D19, GPHRB, GOLPH3L, GALM, ERBB3, CDC42SE1,
USP31, TRIP12, SF3B5, NME7, LRRC23, HNRNPF, FBXO36, UQCC6, BLZF1, WDR24, UFD1, SSBP1, RAB3C, IRS2, CDC45, BET1, TOX4, RAB2B, POLR2J, PMEPA1, MRPS33, FRK, FDXR, CACFD1, BAZ1A,
ZMYM6, TBPL1, SLC25A32, RPS7, RPP14, HTD2, GPR158, DLAT, DCAF13, VLDLR, FMN1, CWC22, CNOT3, WDR36, VCPKMT, THBS4, SMC4, SELENBP1, PPP1R12A, MTX3, INTS5, IFT80, DDB2, C10orf88, RUFY3,
EHF, COG3, CLTC, ARFGAP2, THEM4, SLITRK6, RSRC1, WDR11, USP43, TEX2, RIOK2, ARPP19, ALDH3B2, TYW2, TIPARP, STX18, LOC101928841, GPR37, FOXN3, DHX8, CRISP3, XTBD1, ARL1, ADAMTS17, SMIM26,
SLC35B1, NUP153, MAN2C1, GRK6, FDPS, EDARADD, TIMM9, SORBS1, SLC24A1, LTBP1, KIAA0586, INTS14, CSK, ANXA6, SIRT6, RFLNA, N4BP2L2, LDB1, CMYA5, ANKRD24, ZFAND3, TRDMT1, TMEM243, RPS26, PPM1E,
POGLUT3, CDC25B, CCNG1, CALCOCO1, CSTPP1, ARL14EP, VPS50, TFAP2A, SNX12, RPF1, PCBP3, LRATD2, HIVEP2, HEPACAM2, BCAS4, STAMBP, SAMD4A, RIF1, RGS3, PAK4, NPHP1, LRP12, ZNF572, ZNF304, UTP15,
NHP2, NFIL3, SLC71A2, EXOC2, ERMP1, COPS7A, ANKRA2, TMEM94, GTF2H2C_2, ZNF605, TMEM91, S100A13, S100A12, S100A1, PCNX4, NDUFAF1, QTMAN, GBE1, DNAJC25-GNG10, DNAJC25, DHX40, VAMP4, RASAL2, RAD23B, PLS1,
OGA, KHSRP, ECSIT, CPLX2, ABHD2, ZNF22, TSN, TMCC1, SART3, POGZ, KCTD5, ISCU, HEG1, EPC2, EIF3CL, EIF3C, B3GALT5, SLAIN2, SEMA3E, SEC13, RFFL, LINS1, IL4R, FUT1, ASB7,
TYW3, TBC1D9, SETDB1, HYI, FAM133B, DDX41, CRYZ, ABHD16A, VAPB, USP17L22, USP17L20, NAALADL2, CREB5, BEST3, ZNF331, SPHK1, SF3A3, PPP1R12C, MUC15, MPC2, DCAF6, CD55, CCNL1, TRIM33, RFX1,
GDI2, DST, CRYBB2, COQ5, CKMT1A, BEND6, AK7, ZNF622, UBE2B, THAP9, SLC18B1, SEC31A, RFC3, OXNAD1, OGG1, OAZ3, MRPL9, KLHDC1, FCF1, DPH3, CDKL3, AREL1, ZNF790, ZNF350, ZNF155
